# SKMEL28

Organism: Homo sapiens
Source: Enrichr library NCI-60 Cancer Cell Lines
Set type: genes highly expressed in a cancer cell line relative to other lines
Resource: http://biogps.org/downloads/

Genes (436):
A2M, ABCC5, ABHD6, ABR, ACSF2, ACSL1, AFF4, AHCYL1, AHCYL2, AHI1, AKAP9, AKR1A1, AMPD2, ANAPC5, ANKRD6, ANKS1A, APC, APOD, APP, ARFGAP3, ARFGEF2, ARFIP2, ARL1, ARL6IP5, ARMC9,
ARPP19, ARSA, ASAH1, ASPHD1, ASRGL1, ATG4B, ATOSB, ATOX1, ATP10B, ATP1A1, ATP2B4, ATP2C1, ATP6V0A1, ATP6V0E1, ATP6V1A, ATP6V1B2, ATP6V1C1, ATP6V1E1, ATRN, B4GALT6, BACE2, BAMBI, BAZ2A, BCL2A1, BCL2L13,
BCL2L2, BECN1, BEST1, BFSP1, BIRC7, BTD, BTN3A2, C11orf24, C21orf91, C2CD2, CA8, CAPG, CASP1, CBLB, CBX7, CCDC88A, CD200, CD6, CD68, CD81, CDK20, CDK5R1, CDR2, CDS2, CEACAM1,
CEP350, CEP63, CHPF, CLCN3, CLCN7, CLMN, COMT, COPB2, COQ10B, COX17, CPN1, CPQ, CREB3, CTSK, CTSZ, DNAJB2, DNAJC16, DSTYK, DUSP10, DUSP4, DVL3, DXO, EFCAB14, EGF, EIF4G3,
ENTPD1, ETF1, ETNK1, ETNPPL, ETV5, FAM222B, FBXL7, FBXO2, FBXO7, FGFR2, FOS, FRMD4B, FUCA1, FYCO1, FZD7, GBP2, GCNT2, GDE1, GGCX, GGH, GJA8, GLS, GM2A, GNPTAB, GOLGA2,
GOLGB1, GPM6B, GPR137B, GPR161, GPR171, GPRC5B, GRAMD4, GSK3B, GSN, GYG2, GYPC, HDLBP, HEXA, HHAT, HIBCH, HLA-DQB1, HMG20B, HOXD1, HPGD, HPS4, HSD17B12, HSPA2, HTR2B, HTRA2, IGF2R,
INO80B, INPP4B, INPP5F, IRF4, ITGB1BP1, ITGB3, ITGB8, ITPKB, KANK1, KCNAB2, KCNJ5, KDELR3, KDM6B, KIAA0930, KIF3A, KIF3C, KIN, KLF9, KLHL21, KLHL22, KLHL24, KLHL7, LAMP2, LIMD1, LIMK2,
LMF2, LOC100133321, LOC100293553, LPIN1, LPP, LSAMP, LYPLA2P1, LZTR1, LZTS1, MAGED2, MAN1A2, MAN2A2, MANBA, MAPK1, MAPKAPK2, MBP, MCAM, MDH1, MED15, MED8, MELTF, METTL9, MGAM, MIA, MIA3,
MICA, MICAL1, MIER2, MITF, MLANA, MMP17, MMP8, MOXD1, MPDZ, MR1, MREG, MSC, MTHFR, MTOR, MYBPC3, MYDGF, MYH10, MYO5A, MYO9B, NBAS, NBL1, NDEL1, NEDD4L, NF1, NFAT5,
NPAS1, NPAS2, NR1H2, NR4A1, NR6A1, NT5DC3, NUP50, NYX, OSBPL2, OSTM1, P2RX7, PACSIN2, PANK2, PAX3, PCGF1, PCSK2, PDE11A, PDE3B, PDE4DIP, PDGFRL, PDIA5, PDK3, PDXDC1, PDZRN3, PEPD,
PEX26, PGAP6, PGPEP1, PHF1, PHLPP1, PI15, PI4KA, PIGH, PIK3CB, PIK3R3, PKD2, PLA1A, PLA2G6, PLCL1, PLEKHM2, PLK3, PLOD1, PLPPR2, PLSCR1, PLXNC1, PMEL, PNPLA3, PNPLA6, POLB, PPARA,
PPFIBP1, PPFIBP2, PPP2R5A, PPT1, PRAME, PRNP, PTCRA, PTPRG, QPCT, QPRT, RAB17, RAB27A, RAB38, RAB3D, RAB5B, RABAC1, RASA2, RASSF8, RCN3, RETSAT, RGS1, RGS10, RGS12, RHOQ, RIPK4,
RLBP1, RNF13, RNF130, RNF144A, ROPN1B, RPH3A, RPL23AP7, RPS6KA5, RPS6KC1, RRAGD, RYBP, SAMD4A, SAMM50, SAR1B, SASH1, SAT1, SBF1, SCD, SDC3, SDF2, SEC14L1, SEC22B, SEC24A, SEMA4F, SEMA6A,
SENP2, SERP1, SFRP1, SFT2D2, SGK1, SGSM3, SH2B3, SHQ1, SIRAL2, SIRPA, SLAMF7, SLC12A5, SLC16A6, SLC17A5, SLC17A9, SLC1A4, SLC23A2, SLC25A36, SLC2A11, SLC30A5, SLC31A1, SLC33A1, SLC35A2, SLC35E1, SLC41A3,
SLC45A2, SLC6A8, SLC7A8, SMPDL3A, SNCA, SNPH, SNX27, SOAT1, SORT1, SOS1, SOX10, SOX13, SOX5, SPHK2, SPRY4, SPSB1, SPTBN1, SRRD, SS18L1, SSH1, ST3GAL4, ST3GAL6, ST7, ST8SIA1, STAU1,
STX7, SYNGR1, SZT2, TAB1, TAOK2, TBX19, TDRD3, TDRD7, TEAD1, TESK2, TEX41, TFIP11, TGOLN2, TIMM10B, TIMP2, TIMP3, TM2D3, TM9SF2, TMCC2, TMED3, TMED9, TMEM140, TMEM147, TMEM184B, TMEM214,
TMEM39A, TMEM51, TMEM59, TMF1, TNC, TNFAIP6, TNFRSF14, TNIK, TNS1, TPP1, TPPP, TPSAB1, TRAK2, TRIP12, TRPV2, TRPV4, TSPAN14, TTC3, TULP4, UBA3, UBE4B, UNC13B, USE1, USF2, WBP2,
WHRN, WIPF1, WIPI1, WWTR1, YIPF2, ZBTB24, ZBTB38, ZDHHC11, ZMYND10, ZNF106, ZNF280A
